Organism: Homo sapiens
Source: DSigDB
Evidence: Therapeutic Target Database

Inhibitor (13):
HTR1B, HTR2A, HTR2C, HTR6, HTR7, HTR4, HTR5A, HTR3B, ADORA3, HTR1D, HTR2B, HTR1A, HTR3A

Compound: serotonin
